Gene set: Contractile fiber part
Species: Homo sapiens
Database: Enrichr library Jensen COMPARTMENTS
Set type: proteins located in a subcellular compartment
Resource: http://compartments.jensenlab.org/

Genes (198):
IDO1, TMOD1, MYL5, FLNC, MYPN, FHL2, SYNE2, SYNC, LRRC10, AHNAK2, SORBS2, ENO1, TNNI1, ITGB1BP2, MYBPC3, MYH8, JPH2, PGM5, SYNE1, FBXL22, SYNPO2L, TNNT2, RYR1, MYOZ1, MYZAP,
MYOZ2, LMOD3, PDE4B, ANKRD2, TPM1, TNNI3, KLHL41, STUB1, CMYA5, MTM1, OBSL1, SMTNL1, PPP3CB, SDC4, CAV3, RYR2, DST, MYL7, MYOM3, JPH1, FHL3, MYL6B, DMD, KY, KLHL40,
ACTN4, TPM4, TMOD4, JUP, AHNAK, KCNA5, ATP2A1, ACTN1, MYH1, CFL2, VCL, CAVIN4, PPP1R12A, PPP3CA, FLNB, BAG3, NBR1, TNNC1, TMOD2, CASQ1, NEXN, SCN1A, BIN1, TNNT1, CAPN3,
MYH3, CSRP3, FBP2, DES, MYL1, FXR1, LMAN1, MYOZ3, NEB, TNNT3, SCN5A, MYL2, MYL11, MYH11, KCNN2, TRIM32, ALDOA, OBSCN, CAPZB, KRT8, GLRX3, HABP4, TNNI2, XIRP2, CALM2,
TRIM63, FKBP1B, MYL3, PARVA, CACNA1C, HDAC4, NPNT, RYR3, PSEN2, ILK, FHOD3, ANK2, KCNE1, FERMT2, SCN8A, MYLK2, LDB3, NOS1AP, SYNPO2, SMN1, PSMA6, MYH4, TCAP, IGFN1, SLC4A1,
SRI, PDLIM3, CACNA1S, MYH13, ACTA1, KRT19, MYH2, SMPX, CALM3, CRYAB, PAK1, TMOD3, ABRA, CACNA1D, MYL9, PPP2R5A, SYNM, SMN2, ANKRD1, MYOM1, MMP2, MYO18B, FKBP1A, RPL15, ANK1,
LMOD2, MYH6, PPP1R12B, MYOT, ACTA2, CTNNB1, HOMER1, DAG1, CASQ2, ABCC9, ANK3, MYL12B, FBXO22, NOS1, BMP10, SLC8A1, SPTBN1, NEBL, FRG1, SYNPO, TTN, PARVB, PLEC, DNAJB6, TNNC2,
PALLD, SCN3B, TRIM54, HRC, ATP2B4, MYL4, ACTC1, TPM2, ACTN2, MYOM2, HSPB1, TPM3, S100A1, ADRA1A, LMOD1, AKAP4, ARHGEF25, FBXO32, MYH7, CALM1, TIMP4, KAT2B, ARF1
